# L-leucine catabolic process

Organism: Canis lupus familiaris
Source: Gene Ontology annotations
Aspect: biological process
Evidence codes: IBA biological aspect of ancestor; IEA electronic annotation

The chemical reactions and pathways resulting in the breakdown of L-leucine.

Genes annotated directly (3):
- HMGCL (3-hydroxy-3-methylglutaryl-CoA lyase): involved in, IBA; IEA
- HMGCLL1 (3-hydroxy-3-methylglutaryl-CoA lyase like 1): involved in, IBA; IEA
- MCCC2 (methylcrotonyl-CoA carboxylase subunit 2): involved in, IBA; IEA

Genes annotated directly: involved in, IEA (4):
- AUH (AU RNA binding methylglutaconyl-CoA hydratase)
- BCAT2 (branched chain amino acid transaminase 2)
- DBT (dihydrolipoamide branched chain transacylase E2)
- IVD (isovaleryl-CoA dehydrogenase)

Identifier: GO:0006552
Synonyms: L-leucine breakdown; L-leucine catabolism; L-leucine degradation
Parent terms: is a L-leucine metabolic process; is a branched-chain amino acid catabolic process; is a proteinogenic amino acid catabolic process
